Organism: Mus musculus
Source: MSigDB 2026.2.Mm, Mammalian Phenotype Ontology

Members (11):
Spink5, Hras, St14, Enpp1, Chuk, Abcc6, Pkp3, Inhba, Hr, Ctnnb1, Dsp

Set: MP_ABNORMAL_VIBRISSA_FOLLICLE_MORPHOLOGY
any structural anomaly of one of the tubular invaginations of the epidermis enclosing the hair roots and from which grow the vibrissae located on the muzzle and face of many species
Exact source: MP:0010234
